LILRB3 (Homo sapiens): relations recorded in curated interaction databases

LILRB3 interacts with ACTB (IntAct) [PMID 26769854]; ANK3 (IntAct/BioGRID) [PMID 28514442, 33961781]; CHRNA1 (BioGRID) [PMID 32296183]; FAM171A2 (IntAct/BioGRID) [PMID 28514442, 33961781]; FDPS (IntAct) [PMID 26769854]; GRID1 (BioGRID) [PMID 32296183]; KCTD21 (IntAct/BioGRID) [PMID 28514442, 33961781]; KRT18 (IntAct) [PMID 26769854]; KRT19 (IntAct) [PMID 26769854]; KRT8 (IntAct) [PMID 26769854]; LILRA6 (IntAct/BioGRID) [PMID 28514442, 33961781]; LRRC34 (IntAct/BioGRID) [PMID 28514442, 33961781]; METAP2 (IntAct/BioGRID) [PMID 28514442, 33961781]; PTPN6 (IntAct) [PMID 18802077]; RPL38 (BioGRID) [PMID 32296183]; TMEM192 (IntAct/BioGRID) [PMID 28514442, 33961781].